# MYOD1

Organism: Homo sapiens
Source: miEAA, miRTarBase mature

microRNAs (3):
- hsa-miR-324-5p
- hsa-miR-3196
- hsa-miR-335-5p
